Disease: NEURODEVELOPMENTAL DISORDER WITH SEIZURES, SPASTICITY, AND COMPLETE OR PARTIAL AGENESIS OF THE CORPUS CALLOSUM
Species: Rattus norvegicus
Database: Rat Genome Database disease ontology annotations
Description: This disease is an autosomal recessive disorder characterized by axial hypotonia and global developmental delay apparent from the first days or months of life. Affected individuals develop early-onset seizures that tend to be well-controlled. Other features include peripheral spasticity with hyperreflexia, variable dysmorphic features, impaired intellectual development, behavioral abnormalities, and hypoplasia or absence of the corpus callosum on brain imaging.
Identifier: DOID:9003289
Synonyms: HECTD4-related condition; NEDSSCC
Parent terms: is a epilepsy; is a Agenesis of Corpus Callosum; is a Neurodevelopmental Disorders
Evidence codes: ISO sequence orthology

Genes annotated directly (1):
- Hectd4 (HECT domain E3 ubiquitin protein ligase 4): ISO from OMIM; ISO from ClinVar PMID:25741868
